Organism: Homo sapiens
Source: Enrichr library Virus-Host PPI P-HIPSTer 2020
Set type: human proteins that interact, or are predicted to interact, with a virus or viral protein
Resource: http://phipster.org/

Genes (18):
ATM, BAG3, BRCA1, CTNNB1, GRB2, ITGA4, RB1, RBL1, RBL2, SFN, SRC, STAT3, YWHAB, YWHAE, YWHAG, YWHAH, YWHAQ, YWHAZ

Set: Human adenovirus 18 penton protein (gene: L2)
